# ethanolamine transport

Organism: Gallus gallus
Source: Gene Ontology annotations
Aspect: biological process
Evidence codes: IEA electronic annotation

The directed movement of ethanolamine into, out of or within a cell, or between cells, by means of some agent such as a transporter or pore. Ethanolamine (2-aminoethanol, monoethanolamine) is an amino alcohol that occurs widely in living organisms as a constituent of certain types of phospholipids, such as phosphatidylethanolamine.

Genes annotated directly (3):
- FLVCR2 (feline leukemia virus subgroup C cellular receptor family member 2): involved in, IEA
- SLC44A1 (solute carrier family 44 (choline transporter), member 1): involved in, IEA
- TATDN3 (TatD DNase domain containing 3): involved in, IEA

Identifier: GO:0034229
Synonyms: 2-aminoethanol transport; monoethanolamine transport
Parent terms: is a amine transport; is a organic hydroxy compound transport
